Organism: Mus musculus
Source: Gene Ontology annotations
Aspect: biological process
Evidence codes: IBA biological aspect of ancestor; IDA direct assay; IEA electronic annotation; IEP expression pattern; IGI genetic interaction; IMP mutant phenotype; ISO sequence orthology; ISS sequence or structural similarity

Genes annotated directly (83):
- Npc1 (NPC intracellular cholesterol transporter 1): acts upstream of or within, IMP PMID:21289032
- Rcbtb2 (regulator of chromosome condensation (RCC1) and BTB (POZ) domain containing protein 2): acts upstream of or within, IMP PMID:26291700
- Fabp1: acts upstream of or within, IMP PMID:22327204; IMP PMID:26251469; IMP PMID:30576225; IMP PMID:30910689
- Zmpste24 (zinc metallopeptidase, STE24): acts upstream of or within, IMP PMID:23117660
- Ugt1a1 (UDP glucuronosyltransferase 1 family, polypeptide A1): acts upstream of or within, IMP PMID:33961837 | involved in, IBA
- Notch1 (notch 1): acts upstream of or within, IMP (results in development of liver) PMID:15226394
- Hnf1a (HNF1 homeobox A): acts upstream of or within, IMP PMID:9566924 | involved in, IEA
- Mpst (mercaptopyruvate sulfurtransferase): involved in, ISO; IEA
- Upb1 (ureidopropionase, beta): involved in, ISO; IEA
- Rpgrip1l (Rpgrip1-like): acts upstream of or within, IMP PMID:17558409
- Rela (Rela proto-oncogene, NFKB subunit): involved in, IMP PMID:7603567
- Ift88 (intraflagellar transport 88): acts upstream of or within, IMP (occurs in liver) PMID:11773599; IMP (occurs in liver) PMID:9176412
- Hlx (H2.0-like homeobox): acts upstream of or within, IMP (results in development of liver) PMID:8557196
- Xbp1 (X-box binding protein 1): involved in, IMP PMID:10652269
- Sco1 (SCO1 cytochrome c oxidase assembly protein): acts upstream of or within, IMP PMID:36301669
- Med1 (mediator complex subunit 1): acts upstream of or within, IMP (results in development of liver) PMID:14500757
- Elk1 (ETS transcription factor ELK1): acts upstream of or within, IMP PMID:31877385
- Sp3 (trans-acting transcription factor 3): acts upstream of or within, IGI with Sp1 (results in development of liver) PMID:17584888
- Hes1 (hes family bHLH transcription factor 1): acts upstream of or within, IMP (results in development of bile duct) PMID:15578515
- Cfc1 (cryptic, EGF-CFC family member 1): acts upstream of or within, IMP PMID:10521397
- Ppdpf (pancreatic progenitor cell differentiation and proliferation factor): acts upstream of or within, IMP PMID:34031390
- Klf1 (Kruppel-like transcription factor 1 (erythroid)): acts upstream of or within, IMP (results in development of liver and biliary system) PMID:7753194
- Sec63 (SEC63 homolog, protein translocation regulator): acts upstream of or within, IGI with Prkcsh PMID:21685914; IMP PMID:21685914
- Jun (Jun proto-oncogene, AP-1 transcription factor subunit): acts upstream of or within, IMP (results in development of liver) PMID:10352021
- Man2a1 (mannosidase 2, alpha 1): acts upstream of or within, IGI with Man2a2 (results in development of liver) PMID:16754854
- Arv1 (ARV1 homolog, fatty acid homeostasis modulator): acts upstream of or within, IMP PMID:29491146
- Ptcd2 (pentatricopeptide repeat domain 2): acts upstream of or within, IMP PMID:18729827
- Smarca4 (SWI/SNF related, matrix associated, actin dependent regulator of chromatin, subfamily a, member 4): acts upstream of or within, IMP (results in development of liver) PMID:16287714
- Cebpa (CCAAT/enhancer binding protein alpha): acts upstream of or within, IMP PMID:17021047 | involved in, IMP PMID:8798745
- Pkd2 (polycystin 2, transient receptor potential cation channel): acts upstream of or within, IGI with Pkd1 PMID:21685914 | involved in, IEA
- Pik3ca (phosphatidylinositol-4,5-bisphosphate 3-kinase catalytic subunit alpha): acts upstream of or within, IMP PMID:24691033
- Gata6 (GATA binding protein 6): acts upstream of or within, IMP (results in development of hepatic primordium) PMID:15767668; IMP (results in development of foregut epithelium) PMID:15767668
- Ada (adenosine deaminase): acts upstream of or within, IMP (results in development of liver) PMID:7670465; IMP (results in development of liver) PMID:7731963
- Arf6 (ARF GTPase 6): acts upstream of or within, IMP PMID:16880525
- Errfi1 (ERBB receptor feedback inhibitor 1): acts upstream of or within, IMP PMID:22912762; IMP PMID:28053990
- Atf7 (activating transcription factor 7): involved in, IGI with Atf2 PMID:17699753
- Hnf1b (HNF1 homeobox B): acts upstream of or within, IMP (results in development of liver) PMID:18635606 | involved in, IEA
- Pdx1 (pancreatic and duodenal homeobox 1): acts upstream of or within, IMP PMID:19619492
- Hspa12a (heat shock protein family A (Hsp70) member 12A): acts upstream of or within, IMP PMID:30455376
- Sod2 (superoxide dismutase 2, mitochondrial): acts upstream of or within, IMP PMID:17367743
- Gm16364 (predicted gene 16364): acts upstream of or within, IMP PMID:34750570
- Nf1 (neurofibromin 1): acts upstream of or within, IMP (results in development of liver) PMID:7926784
- Naglu (alpha-N-acetylglucosaminidase (Sanfilippo disease IIIB)): acts upstream of or within, IMP PMID:19632871
- Pcsk9 (proprotein convertase subtilisin/kexin type 9): involved in, IEP PMID:12552133; IEA
- Atg7 (autophagy related 7): acts upstream of or within, IMP (results in development of liver) PMID:15866887
- Cd2ap (CD2-associated protein): acts upstream of or within, IDA PMID:29729186
- Runx1 (runt related transcription factor 1): acts upstream of or within, IMP (results in development of liver) PMID:16174759
- Icmt (isoprenylcysteine carboxyl methyltransferase): acts upstream of or within, IMP (results in development of liver) PMID:12105862
- Cebpg (CCAAT/enhancer binding protein gamma): involved in, ISS
- Jarid2 (jumonji and AT-rich interaction domain containing 2): acts upstream of or within, IMP PMID:9376320
- Hpcal1 (hippocalcin-like 1): acts upstream of or within, IMP PMID:36438486
- Vwf (Von Willebrand factor): acts upstream of or within, IMP PMID:7854452
- Tgfbr3 (transforming growth factor, beta receptor III): involved in, IMP PMID:12773577
- Onecut1 (one cut domain, family member 1): acts upstream of or within, IGI with Onecut2 (results in development of septum transversum hepatic component) PMID:17936262; IGI with Onecut2 (results in development of liver) PMID:17936262
- Smad3 (SMAD family member 3): acts upstream of or within, IGI with Smad2 PMID:15183723
- Cobl (cordon-bleu WH2 repeat): involved in, IEP PMID:7586755
- Upf2 (UPF2 regulator of nonsense transcripts homolog (yeast)): acts upstream of or within, IMP PMID:20657840
- Ccdc92 (coiled-coil domain containing 92): acts upstream of or within, IMP PMID:36594018
- Pkd1 (polycystin 1, transient receptor potential channel interacting): acts upstream of or within, IGI with Pkd2 PMID:21685914
- Proc (protein C): acts upstream of or within, IMP PMID:9788960 | involved in, IEA
- Lsr (lipolysis stimulated lipoprotein receptor): involved in, IMP PMID:15265030
- Acadm (acyl-Coenzyme A dehydrogenase, medium chain): acts upstream of or within, IMP PMID:16121256
- Prkcsh (protein kinase C substrate 80K-H): acts upstream of or within, IGI with Sec63 PMID:21685914 | involved in, IBA
- Cp (ceruloplasmin): acts upstream of or within, IMP PMID:36261001
- Lipa (lipase A, lysosomal acid type): acts upstream of or within, IMP PMID:24370824; IMP PMID:25147230
- Ahdc1 (AT hook, DNA binding motif, containing 1): acts upstream of or within, IMP PMID:37819197
- Nodal (nodal growth differentiation factor): acts upstream of or within, IMP PMID:11311163
- Foxm1 (forkhead box M1): acts upstream of or within, IMP (results in development of liver) PMID:15531365; IMP (results in development of common bile duct) PMID:15531365
- Rhbdd3 (rhomboid domain containing 3): acts upstream of or within, IMP PMID:23610400
- Sp1 (trans-acting transcription factor 1): acts upstream of or within, IGI with Sp3 (results in development of liver) PMID:17584888
- Onecut2 (one cut domain, family member 2): acts upstream of or within, IGI with Onecut1 (results in development of septum transversum hepatic component) PMID:17936262; IGI with Onecut1 (results in development of liver) PMID:17936262
- Hhex (hematopoietically expressed homeobox): acts upstream of or within, IMP PMID:10804184; IMP (results in development of foregut-midgut junction) PMID:11027604; IMP (results in development of liver) PMID:15459110; IMP PMID:16364283
- Rb1cc1 (RB1-inducible coiled-coil 1): acts upstream of or within, IMP (results in development of liver) PMID:17015619
- Mrtfb (myocardin related transcription factor B): acts upstream of or within, IMP (results in development of liver) PMID:17183527
- Ahr (aryl-hydrocarbon receptor): involved in, IMP PMID:10973493; IMP PMID:7732381; IMP PMID:8692887
- Atf2 (activating transcription factor 2): involved in, IGI with Atf7 PMID:17699753
- Notch2 (notch 2): acts upstream of or within, IMP PMID:25446530
- Igf2r (insulin-like growth factor 2 receptor): involved in, ISO; IEA
- Taf10 (TATA-box binding protein associated factor 10): acts upstream of or within, IMP PMID:18722179
- Hgf (hepatocyte growth factor): acts upstream of or within, IDA PMID:16880525 | involved in, IEA
- Met (met proto-oncogene, receptor tyrosine kinase): acts upstream of or within, IMP PMID:7651534 | involved in, IBA; IEA
- Cdk5rap3 (CDK5 regulatory subunit associated protein 3): involved in, IMP PMID:30635284
- Cited2 (Cbp/p300-interacting transactivator, with Glu/Asp-rich carboxy-terminal domain, 2): acts upstream of or within, IMP (results in development of liver) PMID:17644732 | involved in, IMP PMID:17932483

Genes annotated directly: involved in, IEA (19):
Prox1, Cad, Otc, Wnt4, Dbp, Ephx1, Hmgcs2, Baat, Acat1, Ccnd1, Ass1, Rara, Srsf5, Gstk1, Cps1, Aldh1a2, Cyp1a1, Cebpb, Slco1b2

Genes annotated directly: involved in, ISO (6):
- Aacs (acetoacetyl-CoA synthetase)
- Asl (argininosuccinate lyase)
- Cadm1 (cell adhesion molecule 1)
- Hmbs (hydroxymethylbilane synthase)
- Hp (haptoglobin)
- Stat5b (signal transducer and activator of transcription 5B)

Genes annotated directly: involved in, IBA (7):
Ugt1a6b, Ugt1a6a, Gfer, Ugt1a2, Ugt1a8, Ugt1a7c, Ugt1a9

Further genes annotated to more specific terms (51):
Pck1 Hmox1 Rpl32 Itpr1 Slc22a5 Zic3 Rap1a Foxh1 Gak Wnt1 Nphp3 Ggt1 Prox2 Ccdc39 Tgfb1 Slco1a6 Cldn1 Egfr Ca3 Mir30a E2f7 Serpina10 Ezh1 Ptch1 Csnk2a1
Tat Sulf2 Sox9 Itga2 Slc7a5 Rps15 Tet2 Ucp2 Il6 E2f8 Slc22a4 Ezh2 Ccdc40 Aurka Dnaaf1 Pck2 Pcna Gli1 Vtn Gli3 Il10 Pnpt1 Cpt1a Reg1 Cul3
Ihh

GO term: liver development
The process whose specific outcome is the progression of the liver over time, from its formation to the mature structure. The liver is an exocrine gland which secretes bile and functions in metabolism of protein and carbohydrate and fat, synthesizes substances involved in the clotting of the blood, synthesizes vitamin A, detoxifies poisonous substances, stores glycogen, and breaks down worn-out erythrocytes.
Identifier: GO:0001889
Parent terms: is a gland development; part of hepaticobiliary system development
Child terms with annotated genes: intrahepatic bile duct development (4); hepatoblast differentiation (3); hepatocyte differentiation (14); determination of liver left/right asymmetry (6); liver morphogenesis (4); liver regeneration (37)
